Organism: Aspergillus nidulans FGSC A4
Source: Gene Ontology annotations
Aspect: molecular function
Evidence codes: IBA biological aspect of ancestor; IEA electronic annotation

Genes annotated directly (1):
- ANIA_05607: enables, IBA; IEA

Further genes annotated to more specific terms (4):
- ANIA_01104 (mitochondrial-processing protease subunit alpha)
- creC
- pre1 (proteasome core particle subunit beta 4)
- pup3 (proteasome core particle subunit beta 3)

GO term: peptidase activator activity
Binds to and increases the activity of a peptidase.
Identifier: GO:0016504
Parent terms: is a enzyme activator activity; is a peptidase regulator activity
Child terms with annotated genes: deubiquitinase activator activity (1); endopeptidase activator activity (3)
